GO term: transmembrane ascorbate ferrireductase activity
Species: Rattus norvegicus
Database: Gene Ontology annotations
Description: Oxidation of Fe(3+) to Fe(2+) on the outer side of a membrane coupled to the reduction of L-ascorbate to monodehydro-L-ascorbate radical on the inner side of a membrane. Electrons get transferred across the membrane during the reaction.
Identifier: GO:0140571
Synonyms: ascorbate-cytochrome b5 reductase activity; L-ascorbate-cytochrome-b5 reductase activity; L-ascorbate:ferricytochrome-b5 oxidoreductase activity
Parent terms: is a oxidoreduction-driven active transmembrane transporter activity; is a oxidoreductase activity, acting on metal ions
Aspect: molecular function
Evidence codes: IBA biological aspect of ancestor; IEA electronic annotation; ISO sequence orthology; ISS sequence or structural similarity

Genes annotated directly (5):
- Cyb561 (cytochrome b-561): enables, IEA
- Cyb561a3 (cytochrome b561 family, member A3): enables, IEA; ISS; IBA; ISO
- Cyb561d1 (cytochrome b561 family, member D1): enables, IEA
- Cyb561d2 (cytochrome b561 family, member D2): enables, IEA; ISS; ISO
- Cybrd1 (cytochrome b reductase 1): enables, IEA; ISS; IBA; ISO
